# PD181142

Organism: Homo sapiens
Source: Probes & Drugs

Targets (7):
- ADRA1A (adrenoceptor alpha 1A): biochemical pActivity 8.87
- ADRA1B (adrenoceptor alpha 1B): biochemical pActivity 6.92
- CHRNA4 (cholinergic receptor nicotinic alpha 4 subunit): cellular pActivity 4.51
- CHRNA7 (cholinergic receptor nicotinic alpha 7 subunit): cellular pActivity 4.02
- CHRNB2 (cholinergic receptor nicotinic beta 2 subunit): cellular pActivity 4.51
- DRD1 (dopamine receptor D1): biochemical pActivity 6.69
- DRD2 (dopamine receptor D2): biochemical pActivity 5.72
